# PDK4 (pyruvate dehydrogenase kinase 4)

Organism: Homo sapiens
Source: KEA3, HIPPIE library
Content: binding partners from HIPPIE

Interacting proteins (9):
- DLAT (dihydrolipoamide S-acetyltransferase)
- PDHA1 (pyruvate dehydrogenase E1 subunit alpha 1)
- PDK1 (pyruvate dehydrogenase kinase 1)
- PDK2 (pyruvate dehydrogenase kinase 2)
- PDK3 (pyruvate dehydrogenase kinase 3)
- PDK4 (pyruvate dehydrogenase kinase 4)
- SYNM (synemin)
- THRAP3 (thyroid hormone receptor associated protein 3)
- TRIM63 (tripartite motif containing 63)
